Organism: Drosophila melanogaster
Source: Alliance of Genome Resources disease annotations
Evidence codes: IEA electronic annotation

Associated genes (1):
- Dyb (Dystrobrevin): implicated via orthology, IEA based on DTNA (Hsa)

Disease: myopathy with myalgia, increased serum creatine kinase, and with or without episodic rhabdomyolysis 2
A muscular disease characterized by myalgia, muscle cramps, exercise intolerance, and increased serum creatine kinase with onset between the first and fourth decades of life that has material basis in heterozygous mutation in the DTNA gene on chromosome 18q12.
Identifier: DOID:0061184
Synonyms: MMCKR2
Parent terms: is a autosomal dominant disease; is a Myopathy with myalgia, increased serum creatine kinase, and with or without episodic rhabdomyolysis
